# Charcot-Marie-Tooth disease type 2B1

Organism: Xenopus tropicalis
Source: Alliance of Genome Resources disease annotations
Evidence codes: IEA electronic annotation

A Charcot-Marie-Tooth disease type 2 that has material basis in homozygous mutation in the lamin A/C gene (LMNA) on chromosome 1q22.

Associated genes (1):
- lmna (lamin A/C): implicated via orthology, IEA based on LMNA (Hsa), Lmna (Mmu)

Identifier: DOID:0110156
Synonyms: autosomal recessive axonal CMT4C1; autosomal recessive Charcot-Marie-Tooth disease type 2B1; Charcot-Marie-Tooth disease, axonal, autosomal recessive, B1; CHARCOT-MARIE-TOOTH DISEASE, AXONAL, AUTOSOMAL RECESSIVE, TYPE 2B1; Charcot-Marie-Tooth disease, axonal, Type 2B1; Charcot-Marie-Tooth disease, neuronal, Type 2B1
Parent terms: is a Charcot-Marie-Tooth disease type 2; is a autosomal recessive disease; is a Laminopathies
